Gene list: Bipolar disorder
Species: Homo sapiens
Database: Harmonizome dataset GWAS Catalog SNP-Phenotype Associations
Description: A mood disorder that involves alternating periods of mania and depression. (Human Disease Ontology, DOID_3312)
Link: https://www.ebi.ac.uk/gwas/search?query=Bipolar disorder
Set type: phenotype
Association: gene-phenotype associations by manual GWAS curation
Measurement: genetic association by data aggregation from genome-wide association and other genetic association studies

Genes (55):
- ANK3 (ankyrin 3)
- LMAN2L (lectin, mannose binding 2 like)
- TENM4 (teneurin transmembrane protein 4)
- NCAN (neurocan)
- PALB2 (partner and localizer of BRCA2)
- ADCY2 (adenylate cyclase 2)
- DGKH (diacylglycerol kinase eta)
- CACNA1C (calcium voltage-gated channel subunit alpha1 C)
- MAU2 (MAU2 sister chromatid cohesion factor)
- MCTP1 (multiple C2 and transmembrane domain containing 1)
- ITIH1 (inter-alpha-trypsin inhibitor heavy chain 1)
- TOP6BL (TOP6B like initiator of meiotic double strand breaks)
- NFIA (nuclear factor I A)
- SYNE1 (spectrin repeat containing nuclear envelope protein 1)
- LAMP3 (lysosome associated membrane protein 3)
- CACNB3 (calcium voltage-gated channel auxiliary subunit beta 3)
- TLE4 (TLE family member 4, transcriptional corepressor)
- CDC25B (cell division cycle 25B)
- MGAT4A (alpha-1,3-mannosyl-glycoprotein 4-beta-N-acetylglucosaminyltransferase A)
- CTSF (cathepsin F)
- SLC35F4 (solute carrier family 35 member F4)
- DPP10 (dipeptidyl peptidase like 10)
- ITIH3 (inter-alpha-trypsin inhibitor heavy chain 3)
- TDRD9 (tudor domain containing 9)
- DPY19L3 (dpy-19 like C-mannosyltransferase 3)
- ATP8B3 (ATPase phospholipid transporting 8B3)
- ZNF490 (zinc finger protein 490)
- HNRNPC (heterogeneous nuclear ribonucleoprotein C)
- GRIK5 (glutamate ionotropic receptor kainate type subunit 5)
- CMTM8 (CKLF like MARVEL transmembrane domain containing 8)
- RASIP1 (Ras interacting protein 1)
- CRACDL (CRACD like)
- GARNL3 (GTPase activating Rap/RanGAP domain like 3)
- FOXO6 (forkhead box O6)
- DLC1 (DLC1 Rho GTPase activating protein)
- ZNF385D (zinc finger protein 385D)
- AUTS2 (activator of transcription and developmental regulator AUTS2)
- ADAMTS14 (ADAM metallopeptidase with thrombospondin type 1 motif 14)
- LOC102724845
- ENTREP1 (endosomal transmembrane epsin interactor 1)
- TMEM63C (transmembrane protein 63C)
- NPAS3 (neuronal PAS domain protein 3)
- SIAE (sialic acid acetylesterase)
- SVEP1 (sushi, von Willebrand factor type A, EGF and pentraxin domain containing 1)
- CAPN10-DT (CAPN10 divergent transcript)
- RNPEPL1 (arginyl aminopeptidase like 1)
- MAD1L1 (mitotic arrest deficient 1 like 1)
- LOC101929118
- HYCC1 (hyccin PI4KA lipid kinase complex subunit 1)
- ZMIZ1 (zinc finger MIZ-type containing 1)
- SLC45A4 (solute carrier family 45 member 4)
- CTSH (cathepsin H)
- CNTN1 (contactin 1)
- KCNS1 (potassium voltage-gated channel modifier subfamily S member 1)
- WHRN (whirlin)
